Organism: Homo sapiens
Source: Enrichr library Rummagene kinases
Set type: gene sets mined from supplementary tables of open-access papers
Resource: https://rummagene.com/

Genes (35):
MICOS10 MITD1 MKI67 MKKS MKLN1 MKNK1 MKS1 MLKL MLLT10 MLLT11 MLST8 MMS19 MOB2 MOCS3 MON1A MON1B MORC1 MORC2 MORN1 MORN5 MOV10 MPDZ MPI MPP2 MPP7
MPZL2 MPZL3 MRAS MRC1 MRGBP MRGPRE MRGPRF MROH1 MROH8 MRTFA

Gene list: PMC9724253-12920 2022 1407 MOESM1 ESM.pdf-162-MINK1 MINK1
Study: PMC9724253
